UBE2T
Homo sapiens, miEAA, NPInter mature

microRNAs (11):
- hsa-miR-29a-5p
- hsa-miR-338-3p
- hsa-miR-409-5p
- hsa-miR-6835-3p
- hsa-miR-29b-2-5p
- hsa-miR-146b-5p
- hsa-miR-190a-5p
- hsa-miR-7153-5p
- hsa-miR-190b-5p
- hsa-miR-182-3p
- hsa-miR-146a-3p
